DOWN GL MDA 231 TREATMENT
Homo sapiens, Enrichr library Enrichr Users Contributed Lists 2020

Set type: gene lists contributed by users
Resource: https://maayanlab.cloud/Enrichr

Genes (238):
ABHD17C, ACKR3, ACTR1B, ACVR1C, ACVRL1, ADAMTS14, ADAMTS15, ADD3, AKAP12, ALDH1A3, ALDH3B1, ANG, ANGPTL4, APLN, ARHGAP35, ARHGDIG, ARNT2, ARTN, BCAM, C1QL1, C1QTNF1, C1R, C1RL, C2, C4A,
C4B, C4B_2, CA12, CA2, CA9, CACNA1A, CAV1, CCDC71L, CCL20, CCL5, CEBPD, CES2, CES3, CFAP44, CFB, CHST15, CNTNAP1, COL5A1, COL8A1, CPD, CRABP2, CSF3, CSGALNACT1, CTDSP1, CXCL1,
CXCL2, CXCL3, CXCR4, CYTH4, DDR1, DHRS3, DPYD, DTNA, EDN2, EEF1A2, EGLN3, ELF3, ENTPD4, F3, FAM20C, FAM234A, FAT4, FBLN7, FBXO16, FER1L4, FN1, FUCA1, GALNT2, GJA1, GPC6,
GRIK4, GYS1, H6PD, HAL, HEG1, HILPDA, HK2, HLA-DRA, ICAM1, ID1, IGFBP3, IGFBP6, IL1B, IL1RAP, IL4R, IL6, INSIG2, IQGAP3, ITGA5, IZUMO4, JUP, KCTD11, KDM4B, KRT17, KRT19,
LAMA4, LAMB3, LCN12, LDHA, LDHD, LGALS1, LOX, LOXL2, LOXL4, LPAR1, LRG1, LTBP1, LTBP3, MAN1A1, MB, MC1R, METTL2A, METTL2B, MFNG, MIR147B, MNMIP1, MOB3A, MPZL2, MRC2, MX1,
MX2, MXI1, MYADM, NCKIPSD, NDNF, NDRG2, NEBL, NEDD9, NLGN2, NNMT, NOG, NR2F2, OAS3, P4HA1, PAG1, PARP3, PCBP3, PDGFB, PDZK1IP1, PFKFB3, PFKFB4, PFKL, PGAM1, PGAM4, PGF,
PGK1, PKP3, PLAC8, PLAT, PLEKHA2, PLIN5, PLOD1, PLOD2, PNCK, PPFIA4, PPP1R3B, PRICKLE2, PROM1, PTGS2, PTPRH, RAMP1, RARA, RASD2, RASSF2, RHBDF2, RNASE4, RNF144B, RRAD, RRAS, SAA1,
SAA2, SAA3P, SAA4, SACK1A, SEMA3C, SEMA4B, SERINC2, SERPINA1, SERPINA3, SERPINA5, SERPINB1, SERPINB3, SERPINB4, SERPINB9, SFXN3, SH3BP2, SIRPB1, SIRPD, SIRPG, SLC26A6, SLC2A1, SLC6A8, SLPI, SOCS3, SPAG4,
ST3GAL5, STC1, STEAP3, STMN3, SYT12, TAGLN2, TCAF2, TCAF2C, TCF25, TGFBR2, TGM2, THBD, TIMP3, TINAGL1, TMEM45A, TNC, TNFAIP6, TNFRSF1B, TNFSF10, TNS1, TPBG, TPCN1, TREM1, TRIM29, TSC22D3,
TUBB3, UCN2, UGP2, VEGFA, VIPR1, VNN1, VWA1, WT1, XAF1, ZMYM3, ZMYND8, ZNF395, ZNF429
